Organism: Homo sapiens
Source: EHMN, ConsensusPathDB

Genes (57):
- CYP4B1 (cytochrome P450 family 4 subfamily B member 1)
- COPG2 (coat protein complex I subunit gamma 2)
- COPE (coat protein complex I subunit epsilon)
- COPG1 (coat protein complex I subunit gamma 1)
- CYP2C9 (cytochrome P450 family 2 subfamily C member 9)
- HSD11B1 (hydroxysteroid 11-beta dehydrogenase 1)
- COPB1 (coat protein complex I subunit beta 1)
- CYP4F12 (cytochrome P450 family 4 subfamily F member 12)
- CYP19A1 (cytochrome P450 family 19 subfamily A member 1)
- CYP27A1 (cytochrome P450 family 27 subfamily A member 1)
- CYP3A7-CYP3A51P (CYP3A7-CYP3A51P readthrough)
- HSD3B2 (hydroxy-delta-5-steroid dehydrogenase, 3 beta- and steroid delta-isomerase 2)
- COPA (coat protein complex I subunit alpha)
- CYP3A43 (cytochrome P450 family 3 subfamily A member 43)
- CYP2J2 (cytochrome P450 family 2 subfamily J member 2)
- CYP2D6 (cytochrome P450 family 2 subfamily D member 6 (gene/pseudogene))
- CYP2F1 (cytochrome P450 family 2 subfamily F member 1)
- CYP1B1 (cytochrome P450 family 1 subfamily B member 1)
- CYP21A2 (cytochrome P450 family 21 subfamily A member 2)
- RDH8 (retinol dehydrogenase 8)
- NPC1 (NPC intracellular cholesterol transporter 1)
- CYP2A6 (cytochrome P450 family 2 subfamily A member 6)
- CYP2S1 (cytochrome P450 family 2 subfamily S member 1)
- CYP2C18 (cytochrome P450 family 2 subfamily C member 18)
- CYP2E1 (cytochrome P450 family 2 subfamily E member 1)
- ABCG8 (ATP binding cassette subfamily G member 8)
- ABCG1 (ATP binding cassette subfamily G member 1)
- ABCG5 (ATP binding cassette subfamily G member 5)
- CYP11A1 (cytochrome P450 family 11 subfamily A member 1)
- CYP4F11 (cytochrome P450 family 4 subfamily F member 11)
- HSD17B2 (hydroxysteroid 17-beta dehydrogenase 2)
- CYP4X1 (cytochrome P450 family 4 subfamily X member 1)
- ARCN1 (archain 1 coat protein complex I subunit delta)
- NPC1L1 (NPC1 like intracellular cholesterol transporter 1)
- AKR1C1 (aldo-keto reductase family 1 member C1)
- HSD17B12 (hydroxysteroid 17-beta dehydrogenase 12)
- CYP2C8 (cytochrome P450 family 2 subfamily C member 8)
- HSD11B2 (hydroxysteroid 11-beta dehydrogenase 2)
- CYP1A1 (cytochrome P450 family 1 subfamily A member 1)
- CYP2B6 (cytochrome P450 family 2 subfamily B member 6)
- CYP2A13 (cytochrome P450 family 2 subfamily A member 13)
- HSD3B1 (hydroxy-delta-5-steroid dehydrogenase, 3 beta- and steroid delta-isomerase 1)
- CYP3A4 (cytochrome P450 family 3 subfamily A member 4)
- CYP1A2 (cytochrome P450 family 1 subfamily A member 2)
- CYP3A7 (cytochrome P450 family 3 subfamily A member 7)
- COPB2 (coat protein complex I subunit beta 2)
- CYP2A7 (cytochrome P450 family 2 subfamily A member 7)
- AKR1D1 (aldo-keto reductase family 1 member D1)
- CYP3A5 (cytochrome P450 family 3 subfamily A member 5)
- HDLBP (high density lipoprotein binding protein)
- CYP17A1 (cytochrome P450 family 17 subfamily A member 1)
- STS (steroid sulfatase)
- CYP4F8 (cytochrome P450 family 4 subfamily F member 8)
- CYP11B1 (cytochrome P450 family 11 subfamily B member 1)
- CYP4Z1 (cytochrome P450 family 4 subfamily Z member 1)
- CYP11B2 (cytochrome P450 family 11 subfamily B member 2)
- STARD3 (StAR related lipid transfer domain containing 3)

Pathway: C21-steroid hormone biosynthesis and metabolism
